# biceps

Organism: Homo sapiens
Source: Harmonizome dataset TISSUES Text-mining Tissue Protein Expression Evidence Scores
Set type: tissue
Association: protein-tissue associations from automated text-mining of biomedical literature
Measurement: association by text-mining

A muscle having two heads: as a: the large flexor muscle of the front of the upper arm b: the large flexor muscle of the back of the upper leg. (BRENDA Tissue and Enzyme Source Ontology, BTO_0003178)

Genes (298):
LHB, CST7, SUGP1, MSTN, DMD, ANO5, MYH6, HAGHL, CAST, DNAH8, PPAN, DYSF, PMP22, CAPN15, BAG2, TNMD, RNF112, BCL7B, CAPN2, MB, SELENON, RTTN, GEN1, CAMP, MYOD1,
INS, CS, PIK3C2A, MYOT, IGF1, MYBPC1, MYOG, DCN, PRKAG3, DNAJC22, ACSS3, SHB, TNNI2, TNNC2, FNDC5, LCORL, BAG1, TAF1B, PYGB, PYGL, POLN, PYGM, AMPD1, BBS2, ALB,
LEPROT, TNNI1, GAA, NOTCH1, PAX7, GPC1, PDK4, PSG2, TNNT2, UCP3, ACSS1, DMKN, WRNIP1, ZC3H12D, ANKRD6, LY86, LEP, RPS10, ITGA2, MRPL58, ZFPM1, MYH1, KCNK6, PDLIM3, MYH2,
NMUR2, NCS1, PMM1, MLX, CRP, LIMA1, MSTO1, INPP5J, PABPN1, PCYT1A, LCOR, SLC27A1, PIGM, CKMT1A, GNE, PRAMEF20, CYP2A13, LAX1, CKMT2, TRDN, GH1, CEBPZ, TF, CAPN3, TTR,
PFN2, MTM1, NAT10, PFKM, CKMT1B, AK1, CPT1A, TES, LEO1, DUX4L6, MSLNL, TPM2, FUT3, DEGS1, ERC1, TCERG1, CHRNE, ACHE, GYS2, BEST2, MDH2, SIK1, ACP3, MDH1, SPARCL1,
LPL, CDKN3, MYH4, WNT2, HK1, MEP1B, PLAGL2, NFYB, XAGE1B, CORT, CHAT, PRSS21, COG2, CKB, MYF5, KDELR1, TBPL1, ATL1, GYS1, ABCA7, MCM8, SDHB, LBX1, ARPP21, FTO,
BGLAP, TRIM63, MYF6, SENP1, DNAJB6, SOD2, SMUG1, CPLX1, SDC4, DFFB, TRH, CTSS, LAMA2, BCHE, PLAGL1, PER1, IGLV3-9, TSPAN7, APOB, TTN, ELOVL2, VEZF1, OR10K1, UCP2, FRMD6,
UCP1, ANPEP, ASPSCR1, NT5C1A, SLC2A8, IDH2, PNPLA2, CTSC, MMP28, RNF34, CKM, GAST, TPM1, ADGRL4, L1CAM, LAMA5, TNC, CNTF, GYG1, TPM3, MYBPC2, HBA2, SIX6, CTSB, ROM1,
MMP3, SLC2A12, KIN, CA3, OXCT1, CALCA, NMU, FBXO32, MT1A, MYL1, MYEF2, OR1E1, CNBP, LARS1, CHMP2A, TNNT3, SPSB1, CNMD, ATP6AP1, CYP2A6, MTRR, ACSS2, MAVS, IGLL5, BDNF,
PEG3, IL6, TAC1, RHCG, CELSR3, FASN, NDRG2, EMX1, GPBAR1, FKTN, MYBPC3, NAA10, VDAC1, LARGE1, PIN1, HSPA4, SACS, JMJD6, MYH7, LGMN, CFL1, SLC35B2, HAT1, FSCN1, LOXL1,
SERPINB3, MON1A, RPS6KB1, ABCC2, FLNB, SCX, MATK, SCD, BMP2K, WDFY2, A4GALT, CEACAM8, LSS, CTSD, SIX2, LIPE, MYL2, UTRN, KLF6, SGPL1, CTSL, WAPL, PPARA, PITX2, PPP3CA,
TXNL4B, GPX2, EXT1, ARHGDIA, SCN3A, HBD, CRAT, NEB, A1BG, MYL12A, TRPC1, MGAM, GUSB, IGF2, CASQ1, TGFB2, CST4, HADH, HPX, FLNC, SIX1, INSR, PIDD1
